Mokola lyssavirus transmembrane glycoprotein G (gene: G)
Homo sapiens, Enrichr library Virus-Host PPI P-HIPSTer 2020

Set type: human proteins that interact, or are predicted to interact, with a virus or viral protein
Resource: http://phipster.org/

Genes (15):
ATM, BRCA1, CTNNB1, ESR1, GRB2, SFN, SRC, STAT1, STAT3, YWHAB, YWHAE, YWHAG, YWHAH, YWHAQ, YWHAZ
